Fascicle
Homo sapiens, Enrichr library Jensen TISSUES

Set type: genes or proteins expressed in a tissue or cell type
Resource: http://tissues.jensenlab.org/

Genes (21):
- CD34 (CD34 molecule)
- BCS1L (BCS1 ubiquinol-cytochrome c reductase complex chaperone)
- CD68 (CD68 molecule)
- CR1 (complement C3b/C4b receptor 1 (Knops blood group))
- KIT (KIT proto-oncogene, receptor tyrosine kinase)
- CALD1 (caldesmon 1)
- UCHL1 (ubiquitin C-terminal hydrolase L1)
- SSX2B (SSX family member 2B)
- CHL1 (cell adhesion molecule L1 like)
- TH (tyrosine hydroxylase)
- OMP (olfactory marker protein)
- MLANA (melan-A)
- SYP (synaptophysin)
- CR2 (complement C3d receptor 2)
- GFAP (glial fibrillary acidic protein)
- CALB2 (calbindin 2)
- TAC1 (tachykinin precursor 1)
- HBA1 (hemoglobin subunit alpha 1)
- ENO2 (enolase 2)
- ACSS2 (acyl-CoA synthetase short chain family member 2)
- NF1 (neurofibromin 1)
